Organism: Homo sapiens
Source: ChEA3 tissue library, circulatory
Content: genes co-expressed with the factor in samples of this tissue

Co-expressed genes (300):
TMEM87B, ANKIB1, DLC1, ZFPM2, MSRB3, SEC24D, PRKAB2, VPS37A, NAV1, SEC24A, ATP2C1, SLC33A1, WWC2, CDK14, TRAF5, PGM3, UTP14C, ZNF841, FNDC3B, PLOD2, PRRC1, SSH1, RIC1, EFR3A, ZFP28,
CDC42EP3, CALD1, PTPN21, TPM1, EVI5, MAML2, CHSY1, SEC23IP, TNKS, CCDC6, MAP1B, SNX30, PEAK1, ROBO1, TRIQK, GFPT1, TEAD1, AK4, SLC35E1, DLG1, SGCB, ALDH1L2, TMEM39A, NPAS4, SLC11A2,
KDM4C, SH3PXD2A, FERMT2, CDH2, MAP3K7, DNAJC10, HIVEP1, GOLT1B, SLAIN2, JRKL, FRS2, RP11-589M4.4, FAM168A, PDGFC, ATAD1, SNAPC3, TGFB2, FSTL1, DPY19L3, ZNF532, ZBTB38, LMAN1, GXYLT2, ZNF621, TRAK2,
VLDLR, GABRE, DCUN1D4, FKTN, RAB23, COG6, ERO1A, STAM2, GBE1, CLDN12, NPHP3, YTHDF3, ZRANB2, PAWR, COL16A1, PICALM, STX2, ZNF12, TMEM167B, AP4E1, MIGA1, DAAM1, KATNAL1, IBTK, FER,
TNS1, DYNC1LI2, MYOCD, TMEM260, ENTPD5, STX12, MINDY3, GPR135, ZKSCAN8, ARNT, ATXN1, CREB3L2, TVP23B, RHBDD1, MAP4K3, PJA2, RNF217, ZNF432, HEATR5A, PDE8A, ITGAV, RAB3GAP2, DCAF10, ZNF605, NEK1,
CLASP1, ENAH, MBNL2, MEOX1, SLC7A2, DNAH10OS, FKBP14, UBE2Q2, SLC39A14, RPGRIP1L, FAM91A1, ZFC3H1, FEM1C, KLHL42, TCP11L1, LRP12, TNS3, RBFOX2, RP11-219A15.1, LMLN, ENC1, DPYSL3, RAB18, AFF4, C1QTNF1,
KLHL9, POLI, ZNF25, TBCEL, PPFIA4, RASA1, RPS6KC1, EPPK1, MINDY2, ZNF117, HIVEP2, TENT2, PPP3CB, B4GALT1, SAMTOR, PIK3C3, COG5, ERV3-1, SPARC, LINC02693, GSK3B, P4HA1, MAP2K4, TASOR2, PYGO1,
RP11-537E18.1, RAB6A, LYSMD3, INHBA, NF1, BTAF1, AKT3, MICAL2, USP32P1, ZNF470, CUX1, SEC31A, UGP2, ENTPD4, VCAN, CDK6, NRIP1, NDEL1, RTL3, NAA25, GOPC, ZNF275, PHF20, SSR1, PDC,
KDM3A, RGPD6, TMEM167A, EGLN1, ITGA11, GLIS3, YIPF5, LATS1, OTUD4, C3, PCSK7, SETD7, DENND5A, SUSD6, MARCHF7, AMMECR1, TTLL7, ATP13A3, DACT1, MTMR2, ZFHX4, RYK, SUPT20H, NHS, ADCY7,
FAM114A1, SLC30A6, RAB11FIP2, TMEM165, TMEM131, TSHZ3, ZNF827, KATNBL1, RALGAPB, APC, SEL1L, WFDC13, GPR180, MSANTD4, RAB3GAP1, STX7, BNIP3, CTBS, PURB, CNN1, DDAH1, MBOAT2, LOX, RASAL2, ZNF528,
RBM7, EDIL3, KIF3A, USP46, ATG2B, PREPL, ADAM12, NR3C1, CLIP4, UGGT2, PHLDB1, USP45, L3HYPDH, MON2, ATF2, S100PBP, SMAD5, PALLD, ADAM9, PAPPA, DDHD2, FRMD6, SETD5, FGF11, MAP4K5,
RGPD8, TCIM, NOTCH2, SHOX2, CLIC4, RB1, HSPA13, GOLGA5, TSNAX, SLC35A5, UFM1, LRRC49, ELMOD2, KCTD16, ARHGEF40, GTF2A1, SLC35D1, EIF4G3, PPP1R12A, NTF4, RP11-495P10.9, MYO9A, CDKN2B, MBTPS2, YAP1

Transcription factor: KLF7 (KLF transcription factor 7)
